Fusobacterium nucleatum subsp. nucleatum ATCC 25586: curated Gene Ontology annotations
Source: UniProt-GOA
Evidence codes: EXP inferred from experiment; IPI physical interaction; ISS sequence or structural similarity

glycerol metabolic process (biological process, GO:0006071)
- glpK (Glycerol kinase): involved in, ISS

3-aminobutyryl-CoA ammonia-lyase activity (molecular function, GO:0047459)
- kal (3-aminobutyryl-CoA ammonia lyase): enables, EXP PMID:17166837

3-keto-5-aminohexanoate cleavage activity (molecular function, GO:0043720)
- kce (3-keto-5-aminohexanoate cleavage enzyme): enables, EXP PMID:6811551

L-cysteine desulfhydrase activity (molecular function, GO:0080146)
- FN1419 (L-methionine gamma-lyase): enables, EXP PMID:21798982

L-erythro-3,5-diaminohexanoate dehydrogenase activity (molecular function, GO:0047124)
- kdd (L-erythro-3,5-diaminohexanoate dehydrogenase): enables, EXP PMID:6811551; enables, EXP PMID:17166837

N-acetylneuraminate lyase activity (molecular function, GO:0008747)
- nanA (N-acetylneuraminate lyase): enables, EXP PMID:30387778

glycerol kinase activity (molecular function, GO:0004370)
- glpK: enables, ISS

homocysteine desulfhydrase activity (molecular function, GO:0047982)
- FN1419: enables, ISS

identical protein binding (molecular function, GO:0042802)
- atpE (ATP synthase subunit c): enables, IPI with UniProtKB:Q8RGD7 PMID:23824040

methionine gamma-lyase activity (molecular function, GO:0018826)
- FN1419: enables, ISS

quinolinate synthetase A activity (molecular function, GO:0008987)
- nadA (Quinolinate synthase): enables, ISS
